# Persistent Polyclonal B-Cell Lymphocytosis

Organism: Rattus norvegicus
Source: Rat Genome Database disease ontology annotations
Evidence codes: ISO sequence orthology

Genes annotated directly (1):
- Card11 (caspase recruitment domain family, member 11): ISO PMID:23129749

Identifier: DOID:9000756
Synonyms: PPBL
Parent terms: is a Lymphocytosis
Child terms with annotated genes: B-CELL EXPANSION WITH NFKB AND T-CELL ANERGY (1)
